# actin cortical patch localization

Organism: Xenopus laevis
Source: Gene Ontology annotations
Aspect: biological process
Evidence codes: IEA electronic annotation

Any process in which actin cortical patches are transported to, or maintained in, a specific location. An actin cortical patch is a discrete actin-containing structure found just beneath the plasma membrane in fungal cells.

Genes annotated directly (2):
- bin3.L (bridging integrator 3 L homeolog): acts upstream of or within, IEA
- bin3.S (bridging integrator 3 S homeolog): acts upstream of or within, IEA

Identifier: GO:0051666
Synonyms: actin cortical patch localisation; establishment and maintenance of actin cortical patch localization
Parent terms: is a cellular localization
